Organism: Homo sapiens
Source: GeneSigDB
Tissue: Liver
Study organism: Human
Platform: Custom cDNA Array
Source paper: PMID 18277965, Table4a1

Genes (163):
DUSP10, WDR26, KCNN3, MAPKAPK2, TARBP1, ARHGEF2, IRF6, MTX1, PCNX2, CHIT1, RAB25, DYRK3, TAF1A, IQGAP3, TTC13, ARID4B, GNG4, TRAF5, NEK2, LPGAT1, C4BPB, KLHL12, CDC42BPA, PMF1, KCNK1,
LGR6, CAPN9, KCNK2, ZNF281, ITPKB, SOX13, PLEKHA6, CD34, PROX1, REN, RCOR3, ATF3, RABIF, RPS6KC1, SYT14, EGLN1, RUSC1, LMOD1, FDPS, OBSCN, GUK1, NR5A2, SCAMP3, NVL, CCT3,
ARV1, COG2, ASH1L, LMNA, TBCE, PBXIP1, TOMM20, PMVK, PRELP, PSEN2, ELK4, IL19, PHLDA3, CR2, FMOD, TMEM9, GALNT2, RNPEP, THBS3, MYOG, SYT11, ADAM15, TNNI1, PIGR, LYPLAL1,
BGLAP, PTPN14, CSRP1, PLXNA2, SLC41A1, CR1L, SRGAP2, PARP1, ATP2B4, BTG2, GGPS1, SSR2, SLC35F3, EPHX1, SLC30A1, PFKFB2, CHI3L1, SMYD2, HCN3, MYBPH, PIK3C2B, RHBG, USH2A, GNPAT, TAF5L,
SHC1, SIPA1L2, LAD1, DAP3, TP53BP2, NAXE, CTSE, GBA1, DISP1, RASSF5, CNTN2, MEF2D, HSD11B1, IL24, ETNK2, ADIPOR1, TRIM11, IKBKE, RAB29, KISS1, TIMM17A, PPP2R5A, HHAT, PKLR, LAMB3,
RBBP5, PGBD5, EPRS1, SEMA4A, ENAH, RAB4A, MDM4, NAV1, EFNA4, TSNAX, ACBD3, MARK1, KIF21B, SERTAD4, AGT, IPO9, TNNT2, ABCB10, ADORA1, PPFIA4, EFNA1, PPP1R15B, DISC1, LBR, RIT1,
NUP133, PYGO2, PTPN7, PKP1, KCTD3, C4BPA, KIF14, CAPN2, FBXO28, CLK2, PPP1R12B, CACNA1S, KRTCAP2

Signature: Liver_Skawran08_185genes
Table 4. List of chromosome bands and their annotated gene sets found upregulated most significantly by gene set enrichment analysis in hepatocellular carcinoma and adenoma  respectively; Upregulated in hepatocellular carcinoma
